NEUROG1 (Homo sapiens): relations recorded in curated interaction databases

NEUROG1 interacts with ASS1 (BioGRID) [PMID 33961781]; BTF3 (BioGRID) [PMID 33644029]; CBFA2T2 (IntAct/BioGRID) [PMID 20211142]; CBX8 (BioGRID) [PMID 26496610]; CCDC85C (BioGRID) [PMID 33961781]; CEP170P1 (BioGRID) [PMID 26496610]; CREBBP (BioGRID/HPRD) [PMID 11239394]; CRYAA (IntAct) [PMID 32814053]; DYNC1H1 (IntAct) [PMID 32814053]; FANCD2 (BioGRID) [PMID 31180492]; HAPSTR1 (BioGRID) [PMID 33660365]; KIF11 (BioGRID) [PMID 26496610]; KLK6 (IntAct) [PMID 32814053]; MAP1B (BioGRID) [PMID 35777956]; MCM2 (BioGRID) [PMID 25963833]; MCM5 (BioGRID) [PMID 25963833]; MYC (BioGRID) [PMID 29467282]; NES (BioGRID) [PMID 33961781]; NT5C (BioGRID) [PMID 33961781]; PAN2 (BioGRID) [PMID 23398456]; PINK1 (BioGRID) [PMID 31300519]; POTEF (BioGRID) [PMID 33961781]; PPM1B (BioGRID) [PMID 33961781]; PRKCD (BioGRID) [PMID 26496610]; PSMD14 (BioGRID) [PMID 30745168].
NEUROG1 interacts with RBM42 (BioGRID) [PMID 33961781]; REST (BioGRID) [PMID 27976729]; RUNX1T1 (IntAct/BioGRID) [PMID 20211142]; SLFN11 (BioGRID) [PMID 33536335]; SMAD1 (BioGRID/HPRD) [PMID 11239394]; SPRTN (BioGRID) [PMID 23254330]; TARBP2 (IntAct/BioGRID) [PMID 20211142]; TCF12 (IntAct/BioGRID) [PMID 32296183, 33961781]; TCF3 (BioGRID) [PMID 33961781]; TCF4 (IntAct/BioGRID) [PMID 25416956, 33961781]; TRIM67 (BioGRID) [PMID 36215168]; ZRANB1 (BioGRID) [PMID 35944360].